# G52131KU

Organism: Homo sapiens
Source: Enrichr library GlyGen Glycosylated Proteins 2022
Set type: proteins carrying a glycan
Resource: https://www.glygen.org/

Genes (9):
- LRG1 (leucine rich alpha-2-glycoprotein 1)
- RELN (reelin)
- CRHBP (corticotropin releasing hormone binding protein)
- HOXB3 (homeobox B3)
- IGDCC4 (immunoglobulin superfamily DCC subclass member 4)
- CNDP1 (carnosine dipeptidase 1)
- PDGFRB (platelet derived growth factor receptor beta)
- LAMB1 (laminin subunit beta 1)
- COL6A3 (collagen type VI alpha 3 chain)
